Organism: Homo sapiens
Source: Enrichr library Rare Diseases AutoRIF ARCHS4 Predictions
Set type: genes associated with a disease
Resource: https://amp.pharm.mssm.edu/geneshot/

Genes (200):
MVP, NINJ1, GRINA, SRC, CREG1, CSF1R, C8A, TNFRSF1A, TNIP1, SUSD6, ARHGEF2, C8B, NPL, ANO6, RAPGEF1, SLC2A2, CD274, PFKFB3, FLVCR2, FOSL2, IER3, MAT1A, SRXN1, SOD2, TNFAIP2,
STAT3, ADORA2A, PTGS2, GPR84, UBR4, IL13RA1, APOBR, DRAM1, USP12, ZNRF2, PILRA, LYN, RNF19B, ANXA11, SIGLEC1, H6PD, STAT6, ARHGAP31, GAK, CCRL2, ARHGEF11, GK, PLAUR, MOB3C, TRAF1,
TICAM1, SBNO2, LGALS9, TBC1D2B, CTSB, KCNQ1, OGFR, RELB, PACSIN2, PLEKHM2, IL27, ZC3H12A, OASL, LILRB4, PIM3, TNFRSF14, FURIN, STOM, MMP19, NCF2, IL1RN, VASP, NR1I2, FTL, EFHD2,
PARP12, CCR5, SLAMF7, DHX58, B4GALT5, SECTM1, ACSL5, PLD1, KHNYN, SPSB1, ATP13A3, MAP2K3, CREB3L3, METRNL, ICAM1, EMILIN2, SQOR, HELZ2, AP5B1, PTPN1, STX11, LRP10, LRG1, ABCD1, CD68,
NIPAL4, NUCB1, STK40, SLC15A3, AMPD3, NR1H4, TMBIM1, IFNGR2, ITGAX, IGF2R, HAL, ADGRE2, CTSZ, OSGIN1, PICALM, TYMP, CCR1, TGOLN2, SEC16B, TNS3, CHST11, SUPT6H, ZDHHC5, GRN, ELF4,
MYO9B, C5AR1, EHD1, GRAMD1A, AQP9, PSAP, ARAP1, SELENOP, MX2, LAMP1, RBM47, SPI1, SLC43A2, BCL3, APOL6, GAA, PCK2, TJP2, CTSA, ANPEP, MAPK13, CD163, CFB, NFKB2, SLC36A1,
SPHK1, TOM1, C1QC, ACOX1, LILRB3, SIRPA, TMEM63B, TLR2, SOCS3, N4BP1, UNC93B1, ACSL1, CYP27A1, LHFPL2, PRKCD, GNS, IRAK2, MAPKAPK2, RIPK1, OSCAR, TLN1, MAN2B1, STXBP2, TRIM25, DNM2,
CHST15, TEP1, RAB20, PLCB3, RAB7B, CEBPB, GM2A, PIK3R5, CYP4F2, TMEM127, PLEKHO2, CASP5, FCGRT, SIGLEC9, NFKB1, TCIRG1, RXRA, SLC6A6, MGAT1, LILRB2, CHMP4B, PCK1, LILRB5, HCK, TNFRSF1B

Gene list: Frey's syndrome
